GO term: regulation of long-chain fatty acid import into cell
Species: Gallus gallus
Database: Gene Ontology annotations
Description: Any process that modulates the frequency, rate or extent of long-chain fatty acid import into a cell.
Identifier: GO:0140212
Parent terms: is a regulation of fatty acid transport
Regulates: regulates long-chain fatty acid import into cell
Child terms with annotated genes: regulation of long-chain fatty acid import across plasma membrane (4); negative regulation of long-chain fatty acid import into cell (3); positive regulation of long-chain fatty acid import into cell (1)
Aspect: biological process
Evidence codes: IEA electronic annotation

Genes annotated directly (1):
- EPRS (glutamyl-prolyl-tRNA synthetase): involved in, IEA

Further genes annotated to more specific terms (4):
- A0A8V0YJ50
- ACSL5 (acyl-CoA synthetase long-chain family member 5)
- LOC101750560 (uncharacterized LOC101750560)
- THBS1 (thrombospondin 1)
